# ZNF397 (zinc finger protein 397)

Organism: Homo sapiens
Source: ChEA3 tissue library, liver
Content: genes co-expressed with the factor in samples of this tissue

Co-expressed genes (300):
ZNF26, ZNF70, ZNF546, RP11-111M22.2, ZNF652, ZNF506, ZNF440, ZNF527, ZNF268, ZNF333, ZSCAN30, POLR2J3, SAG, ZBTB8B, ATXN3, GABPB2, ZNF100, ZBTB25, CACNA1D, HNRNPA1P54, PCDHB1, TNRC6B, SPDYE16, SCRG1, TCEANC2,
MTND5P19, ZNF562, LLNLF-187D8.1, RSKR, SLC35E3, ORC4, GDPGP1, ZDHHC15, CACNA1A, TRIM72, PIAS2, DAAM1, STAG3L3, SUZ12P1, PARD6B, ZNF66, CNR2, GRAMD4P3, SLC25A48, OPHN1, ZNF8, ZNF844, NEK8, C4orf36, ZNF33A,
RASEF, SMARCC2, MMACHC, SHISA9, KCNMB1, MYO3B, CD3G, ZFP14, CSF2RA, RPGRIP1, RP11-820K3.2, KIAA1210, RAD54L2, PCNX2, XPNPEP3, PHC3, GYG2P1, SMAD2, PCBD2, PATJ, NEDD4, GLRA3, SPEF2, ZNF264, RP5-994D16.11,
KIN, PPIL6, FAM227A, RP5-928E24.4, ELAPOR1, PHACTR4, TMEM212, THAP6, PCDHA9, RAD17P1, NPFFR1, RNASEH2B, RPS6KA5, RP11-93O17.2, LRRC37A, DCLRE1C, SYT14, RP11-43P5.1, UBTFL9, CELF5, FAM110D, NANOG, SFI1, CDKL1, HMGN1P14,
CCR4, RP11-503N18.5, RBM22P2, SRGAP1, RP11-154D6.2, CTD-2062F14.2, ZNF793, STAG3, RPS2P45, TNFSF13B, MTHFD2P1, RP11-358L22.2, KLHL33, ADRB1, CDC42SE1, LRRTM4, ZNF284, TBC1D8B, ZNF347, ABI2, BCDIN3D, GPALPP1, MYOG, DPP6, VRK3,
TRIM41, GTF2IRD2, RAD52, FBXL17, ODF2L, DNAJB5P1, ZNF814, GCM1, RP11-113I24.1, ALG14, RP11-124L9.2, RP11-350G24.2, GPATCH2, EXPH5, EYA1, ZNF780B, KAT7, ASTN2, SFT2D2, ZNF688, GPR85, GSG1, USP8, LMO3, GBP1P1,
PPM1N, SPATA17, MDM4, RP11-307A17.2, NHLRC2, PARP15, SLC26A4, PGBD4, SHOX, ZBTB8A, LRRC37A3, DCUN1D3, FBXL20, WDR31, FAM76A, ZBTB37, CRB1, NEK5, HTATSF1P1, FTO, RBFOX3, KPNA5, ASB3, ZNF791, ZNF587,
CPEB1, ZNF37BP, PAN3, RPS3AP46, SERAC1, ZNF320, PRPF3, FBXO48, TCTN1, HTN1, CYB5R5, ZNF493, AC083899.1, EFR3B, DRAXIN, IL5RA, RP11-455G16.1, GRIA4, CYCSP35, CCDC125, TRPM4, GRAMD4P8, BROX, RP11-124D2.7, U2AF1L4,
CYSLTR1, MAST4, PRR36, CEBPZOS, RP11-308D16.1, ADNP, LINC03042, USF1, RSRC1, RP11-354K4.1, CFAP54, SCAND2P, RAB6C, PEX26, GABBR2, TOX4, SLC60A2P1, RP11-54I5.1, CTD-2046J7.1, OR7E148P, TRPS1, CATSPER2, SLC2A11, HCAR1, PXYLP1,
FRK, CHST5, SCUBE1, PBX1, NIBAN3, TFAP2B, ELAVL3, ZNF91, TNFRSF13C, RPS20P22, ZNF713, WDPCP, SENP2, HELB, ZNF566, HLA-DQA1, NSRP1, ZNF528, TRMT10B, SLX4IP, ASB18, EMX2, KRABD2, ZNF554, MGAT4C,
MYL10, LMX1B, ZKSCAN3, MIPOL1, ACBD7, CSPG4P12, MPV17L, TRIM56, RPL9P16, N4BP2L2, RP11-435I10.5, ZNF445, NAIP, RP11-112L18.1, FSIP2, RP11-402K9.1, ZNF492, ZNF766, RNPC3, KB-1980E6.2, MTND1P8, RP11-10O17.1, TIAL1, LLNLR-304A6.2, GON4L,
ZNF552, BRWD1, CCDC122, DDX43P1, ITIH6, AC004813.1, PCDHA4, AC017081.1, AC017081.3, FMR1, TRO, GNRHR2, KIAA1217, ATP5PBP7, AC073065.3, SCRN3, KB-1562D12.2, TMEM116, TIMM50, ZNF789, CFAP107, ATP9B, ZNF514, SULT1B1, PIGX
